regulation of cell development
Homo sapiens, Harmonizome dataset GO Biological Process Annotations 2015

Any process that modulates the rate, frequency or extent of the progression of the cell over time, from its formation to the mature structure. Cell development does not include the steps involved in committing a cell to a specific fate. (Gene Ontology, GO_0060284)

Link: http://amigo.geneontology.org/amigo/term/GO:0060284
Set type: biological process

Genes (674):
MAD2L2, BCL6, MGLL, CFL1, GCNT2, IL6ST, TLE6, OTP, NREP, RAB17, OLFM4, CNTN4, ASPA, RTN4, NEUROD1, GSX2, BMAL1, PLXNB2, ETV5, DUSP10, ATF1, VEGFA, SOX3, TNR, IGSF5,
DACT3, GOLGA4, GSK3B, LIMS1, CAPRIN2, MMD2, LPAR1, NEURL1, ITGA3, GDF7, DLX2, IRX3, ISL1, PLXNB1, GORASP1, MOB2, VWC2L, CXCL12, ROBO2, ULK2, NKX6-1, WNT7A, ISL2, LILRB1, FEZ1,
TP53, SHTN1, RNF6, CNOT1, NTRK1, TRIM67, HES5, FGB, TFAP2A, WNT3, PLXNA4, TGFB2, PTK2, KIT, BMPR2, KEL, COL1A1, PLXNA3, NUMB, PRKCI, MAP1B, GATA2, HOOK3, GLI2, SEMA3F,
GREM1, PTPRG, NTM, BCL11B, RGS14, ULK1, NEUROD2, BMERB1, NTF3, CTNNA1, PMP22, HEY2, RARB, LIN28A, PLK5, HDAC2, TBX6, CDH1, DLL4, ARHGAP35, NCS1, CNOT3, ADCYAP1, PTEN, RAP1A,
HMG20B, RFX3, TWF2, CDC50A, TRIM11, GRM5, VAX1, INPP5J, DIXDC1, DRAXIN, FLNA, PER2, VDR, TTL, NPPC, NTN1, BMP2, NOG, CYB5D2, SOX9, RARA, TCF12, CITED1, FBXO22, NGFR,
DOCK7, NEFM, SPAG9, FRZB, COL3A1, IGLON5, FOXC1, BRINP1, LIMK1, STAT3, EYA1, CRP, RNF10, EDNRB, STAT1, PAFAH1B1, CUX1, SEMA5A, POU3F2, FGG, SCARF1, DICER1, IL5, LEF1, CAPRIN1,
RMP64, HDAC5, DBN1, SLIT1, SCRT2, DGUOK, TNIK, ENC1, SERPINF1, S100A10, NRP1, DRD2, SCN1B, OBSL1, ARPC2, GAL, ACSL6, SARM1, STK24, CLCF1, NR2E1, ARHGEF1, HOXA2, HGF, SSH3,
CDK5, SPEN, KNDC1, RAC1, XRCC6, STRAP, FOXA2, SERPINB3, DLL3, RAP1GAP2, FUZ, BMP6, NET1, LINGO1, SERPINE2, SAV1, TGFBR1, ARHGDIA, MEIS1, OLFM1, PTK7, TENM3, RAPGEF1, CAMK1D, SNAP25,
CHRNB2, GRIN1, PTPRZ1, RELN, XRCC2, WNT5A, SHOX2, MAG, PTPRD, KATNA1, SHANK1, SFRP2, RNF112, KIF20B, STMN2, SYNGAP1, RCC2, MARK2, TCF7L2, WDR36, GPRC5B, TGFBR3, CDK5RAP2, SS18L1, PREX1,
MED1, GPR37L1, HIF1A, ADRA2B, LTF, FUOM, MAPK8IP3, PRKCH, FGF13, BRAF, SNW1, DTX1, CDK5R1, NEUROG2, NFYA, ECT2, AMIGO1, ANKRD1, DSCAM, OPRM1, CTDSP1, HMG20A, NDEL1, BRINP2, KIF13B,
GLIPR2, SPP1, APOE, CAMK2B, NLGN3, SOX8, GDF6, OMG, SEZ6, BMP7, SPOCK1, ITGB1BP1, PTK2B, FN1, TIAM1, FZD3, TRPV2, GDI1, RUFY3, TCF7L1, CBFA2T2, ASCL2, SMO, LMX1A, NR2F1,
EPHA4, GDNF, TACSTD2, APBB1, ID2, YWHAH, FKBP4, IFNG, CUX2, SOX10, NAP1L2, NPR2, FGFR3, VEGFC, HAP1, TYROBP, PPARG, CDK5RAP3, SEMA4D, KIDINS220, NTRK3, S1PR2, DNM2, SETX, NEUROG1,
SORL1, WNT3A, PAX2, JAG1, DCT, CPEB3, SEMA7A, SOX2, ZNF335, CRX, EPO, CARMIL1, LMTK1, TGFB3, DYNLT1, TAL1, BAD, AXIN2, FIG4, ATP6AP1, LRP8, COBL, FEZF1, FOXA1, SPART,
PAX6, SMAD3, MYF5, ADIPOQ, FRMD7, HDAC4, ASPM, TNFRSF21, UBE2V2, HES3, MELTF, TIMP2, F2, HDAC9, CHRNA3, IGF1, ARF6, TCF4, PRKD1, FGFR1, ZNF536, DMRTA2, NF1, RAC3, DCC,
ADRA2C, NEDD4, ZEB1, PBX1, S1PR3, WNT9B, GRID2, RELA, EZH2, NTF4, CIT, SOX5, SMAD1, PCM1, XRCC4, STK25, AURKA, PTK6, KCTD11, ID4, NEUROG3, NOTCH1, NCOA1, ATP8A2, EPHB2,
PAX8, ISLR2, ITM2C, NDNF, SIX3, ELAVL1, PROX1, MAPK9, AVIL, GPR68, ARHGEF7, BRINP3, HPN, TCF3, DUOXA1, SSH2, TBR1, BCL2, HES1, TRPV4, RGCC, CTNNB1, TLR2, CDKL5, PHOX2B,
AKT1, SIRT2, GNRH1, UNC5D, CDK5RAP1, PSEN1, FKBP1B, LIG4, CACNA1A, GDPD5, BMPR1A, RND2, ELL3, RPS19, MIB1, BAMBI, LRP6, EFNA1, TTPA, GATA3, ARHGEF2, METRN, XRCC5, MYOD1, RAB11A,
IL6, HOXD3, GFAP, CUL7, SDC2, LGALS1, CNTF, ADGRG1, FES, LZTS1, MYOC, NGF, RTN4R, SEMA3A, PPP2CA, ZSWIM6, PI16, TRIM32, KLK8, MEF2C, TBX5, SOX11, ZNF488, DISC1, ADGRA2,
TWIST1, LTA, WASHC2C, IL1RAPL1, CAMK1, TRIOBP, MYLK3, MT3, OPCML, SSH1, CDK1, RHOA, BARHL2, RHEB, SHANK3, DRD3, CDKL3, GDF5, ABL2, MYCN, SLC6A4, GSK3A, DMTN, NDRG4, ZHX2,
TLX2, SEMA4F, GPRASP3, ADRB1, SMARCD3, FERD3L, CAV3, SRF, SRGAP2, DPYSL3, NRCAM, DLX1, HOXA11, GLI3, C1QBP, PACSIN1, TGFB1, KIAA0319, DLL1, ARSB, SNAI1, ATF5, DVL1, POFUT2, RAPGEF2,
STK11, SOX14, LRRC4C, HMGA2, PQBP1, AP1AR, CDC20, CDON, MBP, VLDLR, ROBO1, PLK2, BMP5, B4GALT1, DAB2, MYF6, HOXB3, YWHAG, IL2, SHH, DAB1, NEGR1, MAN2A1, FBXW8, XK,
CHD7, BEND6, RET, SKI, CLOCK, SLIT2, REST, OLIG2, TGFB1I1, SIX1, ITGB1, YAP1, EPB41L5, ASCL1, NKX2-1, ILK, BCL9L, PTPRO, FEZF2, ZFHX3, HNF1B, SFRP1, LTK, POU4F1, SRCIN1,
KLK6, DPYSL2, MYOG, FOXC2, TENM4, CCDC88A, NUMBL, GPR173, WEE2, CNR1, CRB2, TP73, TGIF1, APOA1, CNOT2, TNFSF11, TSPO, WWTR1, NEFL, BDNF, WDR1, SDHAF2, ATOH1, GPER1, CDH4,
RGS6, CNTN2, CXCR4, MYADM, ANAPC2, ITPKA, ZNF703, INS, COL14A1, KANK1, NODAL, SKIL, DAB2IP, GFI1, LYN, FGA, VASN, SIGLEC15, NKX2-5, EOMES, SLC39A12, KATNB1, CFL2, CHN1, BIN1,
EPHA3, NOTCH3, TNFRSF12A, SNX3, SPHK1, TTC3, FLRT2, RAP2A, VIM, LSAMP, EPHB3, NKX2-2, EDN1, PAQR3, MACF1, PDE5A, OVOL2, HEYL, APP, NLGN1, BMP4, AKAP6, LRRK2, MAGI2, SCRT1,
DNMT3B, PRPF19, PDLIM5, LDLRAD4, PAK3, SMAD4, SRGAP2C, LBX1, NKX6-2, LRP4, NPTN, S1PR5, PDE3A, CTTN, CALR, PLAG1, ARHGAP4, PALM, ACTR3, SMAD2, THY1, SMAD7, NSMF, FYN, VWC2,
MAPT, BAX, BMP10, MMD, IST1, LPAR3, ADCY6, PBLD, TLX3, SNAPIN, CIB1, STAR, NGEF, MEGF8, NTRK2, SALL1, CNTN1, ULK4, HOXD11, TEAD3, RREB1, LIF, SIPA1L1, CDC42
